Kinase: PRKG1 (protein kinase cGMP-dependent 1)
Organism: Homo sapiens
Source: KEA3, PhosphoSitePlus 2021 library
Content: substrates from PhosphoSitePlus

Substrates (32):
ARHGEF6, ARPP19, CBS, CCDC80, ENSA, FHOD1, GATA4, GTF2I, HRH1, HSPB1, LASP1, LIPE, ORAI1, PAK1, PDE5A, PPP1R14A, PRKAR1A, PRKG1, PTS, RAP1B, RAP1GAP2, RGS18, RGS2, RHOA, SLC6A4,
SRF, TBXA2R, TRPC1, TRPC3, TRPC6, TTN, VASP
